# negative regulation of Kit signaling pathway

Organism: Macaca mulatta
Source: Gene Ontology annotations
Aspect: biological process
Evidence codes: IEA electronic annotation

Any process that stops, prevents or reduces the frequency, rate or extent of Kit signaling pathway.

Genes annotated directly (1):
- SH2B3 (SH2B adaptor protein 3): involved in, IEA

Identifier: GO:1900235
Synonyms: down regulation of Kit signaling pathway; down regulation of stem cell factor receptor signaling pathway; down regulation of stem cell factor signaling pathway; down-regulation of Kit signaling pathway; down-regulation of stem cell factor receptor signaling pathway; down-regulation of stem cell factor signaling pathway
Parent terms: is a negative regulation of cytokine-mediated signaling pathway; is a regulation of Kit signaling pathway
Regulates: negatively regulates Kit signaling pathway
